Gene set: hsa-miR-517a
Species: Homo sapiens
Database: Harmonizome dataset TargetScan Predicted Conserved microRNA Targets
Link: http://www.targetscan.org/cgi-bin/targetscan/vert_70/targetscan.cgi?mirg=hsa-miR-517a
Set type: microRNA
Association: target gene-microRNA associations predicted using conserved miRNA seed sequences
Measurement: association by computational motif search

Genes (32):
TNIP1, ZNF521, VSTM2B, TMCC1, ISL1, ZYG11B, DBN1, HOXA5, SMG7, SEMA3A, SLITRK1, WNT4, FOXJ3, TMEM150C, LRRTM3, CBLN2, SMIM14, ARCN1, RYBP, ELFN2, NFIA, HNRNPU, NFIB, PHF13, SF3B1,
TFAP2B, LIMD2, PTK2B, UNK, EIF4G3, SRSF1, BSN
